Organism: Schizosaccharomyces pombe
Source: PomBase single-locus phenotype annotations

Genes whose perturbation gives this phenotype (1):
- utp24 (rRNA endonuclease Utp24): utp24+ (wild_type, Knockdown, transcript expression level) PMID:29641590

Phenotype: increased 23S rRNA precursor level
A cell phenotype observed in the vegetative growth phase of the life cycle in which the amount of any 23S rRNA precursor measured in a cell is higher than normal.
Identifier: FYPO:0007063
Synonyms: increased 23S rRNA precursor level during vegetative growth; increased 23S rRNA precursor transcript level
Parent terms: is a increased rRNA precursor level
